# Motor Neuron Disease

Organism: Homo sapiens
Source: Enrichr library DisGeNET
Set type: genes associated with a disease
Resource: https://www.disgenet.org

Genes (134):
AIF1 AIFM1 ALS2 ANG APOE APP APRT AR ARHGEF28 ASAH1 ATL1 ATP7A ATXN2 BCL2 BCL2L1 BDNF BSCL2 C19orf12 C9orf72 CAST CHMP2B CNTF COL17A1 COX8A CSF2
CTF1 DCTN1 DCTN4 DECR1 DYNC1H1 EXOSC3 FIG4 FKBP1A FUS GAP43 GDNF GEMIN2 GEMIN6 GFAP GH1 GLE1 GLRX GRN GTF2H1 HDAC6 HEXA HLA-A HNRNPA3 HP HSPB1
IGF1 IGFALS IGHMBP2 INS KCNA3 KHDRBS1 KIF1B LAMC2 LMLN LOC643387 LRRK2 LSM2 LY6E MAPT MFN2 MIR206 MSMB MST1 MT-CO1 MT3 NEFH NEFL NEFM NEK1 NHERF2
NIPA1 NOX1 NT5E NTF3 NUP62 OGA OPTN PABPC1 PARK7 PFN1 PIN1 PLEKHG5 PNPLA6 PON1 PQBP1 PRDX3 PRPH PSEN1 RAB5A RAN RASGRF1 RHOT1 RIMS2 RPS6 RRAD
SCAF11 SEMA3A SETX SIGMAR1 SIRT1 SLC1A2 SMN1 SMN2 SNCA SNCG SNRPN SNURF SOD1 SOD2 SOS1 SPAST SQSTM1 STMN1 TARDBP TBCE TBK1 TIA1 TMEM106B TMPRSS13 TP53
TREM2 UBQLN1 UCHL1 VAPB VCP VEGFA VIM VPS54 ZEB2
